Organism: Homo sapiens
Source: Human Phenotype Ontology gene annotations
Further genes annotated only to more specific terms: 1442

Genes with this phenotype in their diseases (1):
- PLEC (plectin): PLEC-related intermediate epidermolysis bullosa simplex without extracutaneous involvement (ORPHA:79401)

Phenotype: Abnormality of the abdominal organs
An abnormality of the viscera of the abdomen.
Identifier: HP:0002012
Synonyms: Gastrointestinal tract defects
Parent terms: is a Abnormality of the digestive system
Child terms with annotated genes: Abnormality of the liver (1183); Abnormality of the pancreas (341); Abnormality of the spleen (659); Abnormal peritoneum morphology (70); Abnormality of abdominal situs (25); Abnormal mesentery morphology (6)
